decreased circulating free fatty acid level
Mus musculus (genes given as human orthologs), Harmonizome dataset MPO Gene-Phenotype Associations

lower than normal levels of the fatty acids which occur in plasma as a result of lipolysis in adipose tissue or when plasma triacylglycerols are taken into tissues (Mammalian Phenotype Ontology, MP_0002702)

Link: http://www.informatics.jax.org/searches/Phat.cgi?id=MP:0002702
Set type: phenotype
Association: gene-phenotype associations from phenotyping studies of knockout mice
Measurement: association by various assays depending on phenotype

Genes (63):
ACOT13 ACTB ADRA1B AGPAT2 AHSG ANGPTL3 APOA2 BBS12 BCAT2 BSCL2 CBL CCL13 CDH23 CEBPB CES1 CHD7 CIDEB CIDEC COQ4 CRBN CREBBP CRHR2 CRTC1 CRTC3 CTF1
DGAT2 DIXDC1 DNAJC15 DNAJC5G DUSP1 FGF21 FGL1 FOXO1 HNF4A IFT80 INPP5K INPPL1 LIPE MLXIPL MYO7A NCOA3 NR1D2 NR1H4 NSUN2 NUAK2 PABPC4 PHYH PLIN2 PNPLA2 PPARG
PPARGC1B PPM1L RARRES2 RNF7 SCP2 SIRT6 SLC27A5 SLC2A4 STARD10 THRB TNFAIP1 UCP1 UCP3
